CD4 T cell memory, bone marrow
Homo sapiens, Human Reference Atlas ASCT+B tables

Located in: Bone marrow
Organ: bone marrow

Gene markers (18):
- NME1 (NME/NM23 nucleoside diphosphate kinase 1)
- IL2 (interleukin 2)
- LGALS3 (galectin 3)
- PYCR1 (pyrroline-5-carboxylate reductase 1)
- ANXA2 (annexin A2)
- PSAT1 (phosphoserine aminotransferase 1)
- WARS1 (tryptophanyl-tRNA synthetase 1)
- CRIP1 (cysteine rich protein 1)
- TNF (tumor necrosis factor)
- PDZD8 (PDZ domain containing 8)
- MAL (mal, T cell differentiation protein (MAL blood group))
- IFI6 (interferon alpha inducible protein 6)
- STAT1 (signal transducer and activator of transcription 1)
- TRAC (T cell receptor alpha constant)
- ODC1 (ornithine decarboxylase 1)
- CD3D (CD3 delta subunit of T-cell receptor complex)
- SOCS1 (suppressor of cytokine signaling 1)
- IL4R (interleukin 4 receptor)

Protein markers (6):
CD45RA- CD4+ CD3+ CCR7- CD8- CD45RA+
